GO term: maintenance of cell polarity
Species: Bos taurus
Database: Gene Ontology annotations
Description: The maintenance of established anisotropic intracellular organization or cell growth patterns.
Identifier: GO:0030011
Parent terms: is a establishment or maintenance of cell polarity
Child terms with annotated genes: maintenance of apical/basal cell polarity (3)
Aspect: biological process
Evidence codes: IEA electronic annotation

Genes annotated directly (3):
- ATN1 (atrophin 1): involved in, IEA
- DLG5 (discs large MAGUK scaffold protein 5): involved in, IEA
- NCKAP1L (NCK associated protein 1 like): involved in, IEA

Further genes annotated to more specific terms (3):
CRB2, NHERF1, WDR1
